Relations of Homo sapiens IQCF1 in curated interaction databases, through Pathway Commons

IQCF1 interacts with ABCD1 (BioGRID) [PMID 26186194, 33961781]; ACY1 (BioGRID) [PMID 33961781]; AP3M2 (IntAct/BioGRID) [PMID 28514442]; ARHGAP5 (IntAct/BioGRID) [PMID 28514442]; ATP2A3 (BioGRID) [PMID 26186194, 33961781]; BPGM (IntAct/BioGRID) [PMID 28514442]; C5orf34 (IntAct/BioGRID) [PMID 28514442]; CAMK2D (BioGRID) [PMID 26186194]; CASP6 (IntAct) [PMID 32814053]; DDRGK1 (BioGRID) [PMID 26186194]; DIS3 (IntAct/BioGRID) [PMID 28514442]; DOK2 (BioGRID) [PMID 26186194, 33961781]; EHD4 (IntAct/BioGRID) [PMID 28514442]; EIF2AK2 (IntAct/BioGRID) [PMID 28514442]; EPHX1 (BioGRID) [PMID 26186194]; FAM118B (IntAct/BioGRID) [PMID 28514442]; FAR2 (BioGRID) [PMID 26186194, 33961781]; GTPBP2 (IntAct/BioGRID) [PMID 28514442]; HEATR1 (BioGRID) [PMID 26186194]; HEATR6 (IntAct/BioGRID) [PMID 28514442]; INTS1 (BioGRID) [PMID 26186194, 33961781]; INTS14 (IntAct/BioGRID) [PMID 28514442]; LAMP2 (IntAct) [PMID 32814053]; LRRC40 (IntAct/BioGRID) [PMID 28514442]; LZTFL1 (BioGRID) [PMID 33961781].
IQCF1 interacts with MCM8 (IntAct/BioGRID) [PMID 28514442]; MOCOS (IntAct/BioGRID) [PMID 28514442]; MTR (IntAct/BioGRID) [PMID 28514442]; MUL1 (BioGRID) [PMID 26186194, 33961781]; MZT2B (BioGRID) [PMID 26186194, 33961781]; PACS1 (IntAct/BioGRID) [PMID 28514442]; PAXX (IntAct/BioGRID) [PMID 28514442]; PEX19 (BioGRID) [PMID 26186194, 33961781]; PRTFDC1 (IntAct/BioGRID) [PMID 28514442]; RETSAT (BioGRID) [PMID 26186194]; REXO5 (IntAct/BioGRID) [PMID 28514442]; RPTOR (IntAct/BioGRID) [PMID 28514442]; SERPINB1 (IntAct/BioGRID) [PMID 28514442]; SLC10A7 (IntAct/BioGRID) [PMID 28514442]; SNX14 (BioGRID) [PMID 26186194, 33961781]; TASOR (IntAct/BioGRID) [PMID 28514442]; TBC1D4 (IntAct/BioGRID) [PMID 28514442]; TFIP11 (BioGRID) [PMID 26186194, 33961781]; TKFC (IntAct/BioGRID) [PMID 28514442]; TTF2 (IntAct/BioGRID) [PMID 28514442]; TUBB3 (IntAct/BioGRID) [PMID 28514442]; TUBB8 (IntAct/BioGRID) [PMID 28514442]; TYW1B (BioGRID) [PMID 26186194]; WDR37 (IntAct/BioGRID) [PMID 28514442]; ZWILCH (IntAct/BioGRID) [PMID 28514442].